ATF4 (activating transcription factor 4)
Homo sapiens, ChEA3 tissue library, retina

Content: genes co-expressed with the factor in samples of this tissue

Co-expressed genes (300):
FASTKD5, PHF20, UBC, GHITM, RNF6, RNF19B, DEDD, ARFGAP3, DNAJC8, ASPHD2, DNAJB2, TSPYL2, CBX4, FXR2, KIF3B, CYB5D1, ZNF41, KRI1, MAP1LC3B, UBAP1, VPS35, MON1B, TSR2, RUNDC1, C1orf115,
PIP4P1, TPRG1L, OSBPL2, MLF1, NME1-NME2, AKAP8L, RETREG3, RNF187, NBR1, DDIT3, IDH3A, UCKL1, TCF20, FBXO31, POLR2C, CDIPTOSP, ENO2, NDRG3, UBE2G2, ATRN, PIAS4, AKAP1, SEC23B, RPS19BP1, BCL2L2,
WDR45B, LSM12, MKKS, DNTTIP1, LSM14A, KLF16, PHF1, CDC34, DTNBP1, HPRT1, EIF1, DBNDD2, DSTNP2, DHRS7, RTF2, CCDC43, HK1, SELENOS, TUSC2, CTNNBL1, GZF1, CFAP53, PGK1, KIF16B, MARCHF9,
PFKP, FAF2, PIM2, RMC1, LIN7B, MMGT1, RABGEF1, ZNF787, DNAJC5, CEP120, SELENOK, ZNF808, LTAP1, RP5-1187M17.10, ATP6V1E1, CAMK2G, ZBTB21, NUDC, GPKOW, TNFAIP1, MKNK2, SDHAF1, EID2, ZDHHC5, VOPP1,
TENT4B, NAPB, DPH1, GOLGA1, TOB2, CLMB, ADIPOR1, ZNF274, MTM1, PLEKHB2, IDH3B, SPEF1, RNF113A, CNBP, CBX7, DHPS, GABARAPL1, SARS1, BBS4, NOL3, GNAZ, PRPF6, TERF2IP, SMG5, BEX2,
UBE2M, OSER1, SAMD8, BBOF1, NARS1, MCUR1, RRP1B, GNB5, PINK1, BEX5, PRCD, ARL3, MYL4, LRIF1, GSKIP, GUCA1C, ATP6V1C1, STX3, POU6F1, PTPRA, EFR3A, RHPN2, VDAC1, PET117, NSF,
PPFIA3, MID2, ARG2, TRNP1, ALKBH5, PPP1R3F, ARK2N, ANKRD33, MTA2, SNAP25, GABARAPL2, IDI2, AP3M2, FAM50A, YBX3, LGALSL, HAGH, CDS1, GRIPAP1, NRTN, MLLT6, CUL1, ALDOC, MAP1LC3A, TRIM37,
MBTPS1, GRTP1, ZNF805, USP32, PDE6D, BORCS6, TRAC, RPL4P6, ATP6V1B2, MXRA7, SNPH, VMA21, PCGF1, MAK, DHDH, YTHDF1, AARS1, ROM1, VCF1, RP11-655M14.4, TCEAL3, MPC2, RCVRN, ZNF875, GOT1,
KLHL11, CUEDC1, LRIT2, SAMD7, SERINC3, BCAS2, AL109923.1, TSPAN7, RGS9BP, JPH3, PDRG1, SNAPC5, PDE6G, HABP4, CNNM4, FBXO34, NEURL1, SEPTIN4, SH3GL2, ZFP91, GLS2, ZBTB46, POC5, GPS2, RDH12,
ARR3, TAFA3, RANGRF, CNGB1, BICDL1, NXNL1, CYTH1, UBE2QL1, RDH8, ELOVL4, CPLX4, TPD52, NECAP1, GAREM1, NDEL1, GET1, MRGBP, PMM1, GRPEL1, KLC2, HAX1, PDPK1, DOC2B, C18ORF21, RTN4RL1,
WDR54, PDHX, PRNP, GNAT1, CIPC, LRTM1, VMA12, TOB1, FITM2, DDC, KDF1, OTUD5, URI1, RPP25, PPP2R5B, CABP5, GUCA1A, SLC6A9, PACSIN2, SYNGR1, TRAJ49, TMEM59L, PPP3CC, SLC39A5, PLEKHB1,
ATP6V0A1, COX7A1, SLC6A6, SLC34A1, NAPSB, YJU2, RTBDN, CFAP263, HIRIP3, GPR137B, PROM1, OR13J1, CDS2, MAPK8IP2, MRPL39, NRL, JMJD6, AMMECR1, USP2, SYNDIG1L, PKIB, EIF4E1B, PDE8A, NXPH3, NGRN
